Organism: Homo sapiens
Source: Enrichr library Enrichr Users Contributed Lists 2020
Set type: gene lists contributed by users
Resource: https://maayanlab.cloud/Enrichr

Genes (28):
ABCG2, ADH1A, ADH1B, ADH1C, CD160, CLNK, DMD, DPM3, GBP1, GBP2, GBP3, GCKR, IDH2, INHBC, LRRC43, MLXIPL, OVOL1, PNPLA3, PRSS16, SFMBT1, SLC16A9, SLC17A1, SLC22A12, SLC2A9, SLC38A6,
TMEM171, ZKSCAN3, ZKSCAN4

Gene set: closest genes for UKBB self reported Gout GWAS
